ZNF217 (zinc finger protein 217)
Homo sapiens, ChEA3 tissue library, brain

Content: genes co-expressed with the factor in samples of this tissue

Co-expressed genes (300):
GCFC2, SEC63, ZNF766, RPA2, MARCHF6, BLMH, DNAJC3, ABCC11, ITGA6, SH3RF1, ZBTB34, RP11-492I2.1, RP11-77K12.5, RCBTB2, ANP32E, PBRM1, CPSF2, CCNG1, G3BP1, ZNF608, API5, SMC4, SLC38A2, CALU, SVIL,
PAFAH1B2, NEMP1, LAPTM4A, NONO, WEE1, MEX3C, BUB1, SLC16A1, STT3A, SINHCAF, CNN2, FSTL1, IQGAP1, NUP205, LAMB1, ZFP42, CTNND1, FOXM1, IGF2BP3, PDCD4, XPO1, CTNNB1, RAI14, TEAD1, SFRP1,
PALLD, HMGA2, BARD1, S100A11, VCL, SAR1A, HEATR1, HIF1A, BCAT1, EIF3E, CBX5, ABCE1, LAMC1, RPS2P5, GDI2, KIF14, PAICS, SEPTIN2, FOXRED2, ARL5B, KIRREL1, DCP2, PRKDC, C18orf54, HSPD1,
PTPN14, EZR, SP3, XRCC5, CTNNA1, MAGT1, RACGAP1, BZW1, SEPTIN11, BUB1B, TGFBR1, LRATD2, IGSF3, CKS2, HBP1, MELK, ECT2, GNAI3, TRIM59, CSNK1A1, CDV3, RP11-572P18.1, DSG2, NR6A1, BRCA2,
FBN2, GSTP1, RSPRY1, RPS3A, MSH2, FLNA, TMPO, TTK, TPM1, PLK1, GREB1L, AJUBA, YAP1, LMAN1, CMTM6, EIF4E, LYPLA1, SET, OSGEPL1, KIF23, REST, TNPO1, RPL39, PRTG, DCBLD2,
FAT1, PTTG1, FLNB, LBR, F11R, NCAPG, NUP43, CD164, F2RL1, ANXA5, PTK7, NOTCH2, KIF20A, HSP90B1, HSPD1P2, TRIM25, AC011043.1, ENAH, RAP2C, ARID2, KIF20B, RAP2B, CCDC150, PDGFC, ADAM10,
SH3BP4, CDK1, DDX3X, HDAC2, NRAS, FBXL7, STT3B, JAG1, LRRN1, WDR1, TMEM123, ARF6, ROR1, LIN28A, ENO1, CELSR1, GCN1, PRRC1, CD2AP, ADAM9, CDC20, GPX8, WWTR1, TPM2, PSMA2,
RPL7, COPB1, MFAP2, FLNC, ACLY, ORC1, FRMD6, SUPT16H, DEPDC1, MEST, CSDE1, CCNB1, ASPM, CDH1, FREM2, PPP6R3, NEDD1, PPP1R3B, ITGB1, NUP107, WTAP, DESI2, NUSAP1, CALR, SYPL1,
EPRS1, THRAP3, TOP2A, ZFHX4, SMC2, RRM1, GPC6, PTGFRN, KDM6A, CLIC4, PSMA4, POGLUT3, WDR93, PERP, CALD1, PTAR1, NUP155, CTSV, TMEM154, TRAM2, STK26, ARID1A, CAP1, SKIDA1, SESN3,
FNDC3B, PHIP, RAF1, SRP9, CHD1, USP44, TMEM41B, ARF4, KDM5B, ANXA1, P4HA1, PTPRG, LDHAL6CP, HEG1, GNG12, SNRPE, FNBP1L, PODXL, DHX15, EIF4EBP2, STRN3, TGIF1, MYOF, GLI3, ELOBP2,
LIMA1, CLDN6, ADAMTS9, MAPK1IP1L, TUBB, ESRP1, HMMR, CCNC, NEK2, NDC80, IFNGR2, SPINT1, CKAP2, ZBTB10, AP1M2, THUMPD1, RO60, MYL12A, AASS, HSPG2, ROBO1, EIF2S3, BMPR1A, ELK3, SALL1,
SHISA2, SP1, NT5DC2, EEF1A1P6, PRDX1, RBMS1, FAM120A, RASSF3, DLGAP5, FRG1JP, PPIB, CSE1L, PKN2, COPB2, ATL3, FIGN, OSBPL11, KCNE3, EPHB4, L1TD1, ALG10B, EEF1G, UBXN7, PGM3, MSN
